GO term: response to curcumin
Species: Dictyostelium discoideum
Database: Gene Ontology annotations
Description: Any process that results in a change in state or activity of a cell or an organism (in terms of movement, secretion, enzyme production, gene expression, etc.) as a result of a curcumin stimulus.
Identifier: GO:1904643
Parent terms: is a response to ether; is a response to ketone
Aspect: biological process
Evidence codes: IDA direct assay; IEA electronic annotation; IMP mutant phenotype

Genes annotated directly (19):
- corA (WD-40 repeat-containing protein): involved in, IDA PMID:26449461
- DDB_G0274081 (hypothetical protein): involved in, IDA PMID:26449461; IEA
- DDB_G0280317 (hypothetical protein): involved in, IDA PMID:26449461; IEA
- carA-2 (G-protein-coupled receptor): involved in, IDA PMID:26449461
- pkaR (protein kinase A regulatory subunit): acts upstream of or within, IMP PMID:29135990
- catA (hypothetical protein): acts upstream of or within, IDA PMID:29135990
- csaA (cell adhesion molecule): involved in, IDA PMID:26449461
- sgkA (sphingosine kinase): acts upstream of or within, IMP PMID:29135990
- yakA (DYRK family protein kinase): involved in, IDA PMID:26449461
- sodA (superoxide dismutase): acts upstream of or within, IDA PMID:29135990
- pkaC (PKA family protein kinase): acts upstream of or within, IMP PMID:29135990 | involved in, IDA PMID:26449461
- cadA (calcium-dependent cell adhesion molecule-1): involved in, IDA PMID:26449461
- DG1106 (Kelch repeat-containing protein): involved in, IDA PMID:26449461
- carA-1 (G-protein-coupled receptor): involved in, IDA PMID:26449461
- dscA-1 (discoidin I, A chain): involved in, IDA PMID:26449461
- psrA (protein phosphatase 2A regulatory subunit): acts upstream of or within, IMP PMID:29361519
- acaA (adenylate cyclase): involved in, IDA PMID:26449461
- DDB_G0272632 (hypothetical protein): involved in, IDA PMID:26449461; IEA
- dscA-2 (discoidin I, A chain): involved in, IDA PMID:26449461

Genes annotated directly: involved in, IEA (5):
DDB_G0283575, DDB_G0273923, DDB_G0273153, DDB_G0274263, DDB_G0268138
